DPH3 (Homo sapiens): relations recorded in MSigDB transcription factor motif sets

DPH3 has its expression controlled by ATF2; CREB1; CUX1; E4F1; HLF.